GO term: regulation of innate immune response
Species: Macaca mulatta
Database: Gene Ontology annotations
Description: Any process that modulates the frequency, rate or extent of the innate immune response, the organism's first line of defense against infection.
Identifier: GO:0045088
Parent terms: is a regulation of response to biotic stimulus; is a regulation of defense response; is a regulation of response to external stimulus; is a regulation of immune response
Regulates: regulates innate immune response
Child terms with annotated genes: regulation of complement activation, lectin pathway (1); regulation of natural killer cell mediated immunity (37); regulation of complement activation, alternative pathway (3); positive regulation of innate immune response (249); negative regulation of innate immune response (68); regulation of respiratory burst involved in inflammatory response (3); regulation of response to type II interferon (8); regulation of type I interferon-mediated signaling pathway (35); regulation of pattern recognition receptor signaling pathway (170); regulation of antifungal innate immune response (4)
Aspect: biological process
Further genes annotated only to more specific terms: 367
Evidence codes: IBA biological aspect of ancestor; IEA electronic annotation

Genes annotated directly (3):
- SAMHD1 (SAM and HD domain containing deoxynucleoside triphosphate triphosphohydrolase 1): involved in, IBA; IEA
- RNF135 (ring finger protein 135): involved in, IBA; IEA
- TREM2 (triggering receptor expressed on myeloid cells 2): involved in, IBA; IEA

Genes annotated directly: involved in, IEA (17):
APOE, APPL1, APPL2, CASP8, DHX58, FGR, IFI35, IRAK3, LOC100427967, LOC106993942, N4BP1, NFE2L2, NLRC3, NMI, TIRAP, TKFC, ZNFX1

Genes annotated directly: involved in, IBA (5):
CD300E CD300C CD300H PTPN22 CD300A
